Organism: Homo sapiens
Source: miEAA, miRPathDB Reactome mature

microRNAs (1):
hsa-miR-5187-3p

microRNA set: Synthesis of PE
